# RFX6 (regulatory factor X6)

Organism: Homo sapiens
Source: ChEA3 tissue library, pancreas
Content: genes co-expressed with the factor in samples of this tissue

Co-expressed genes (300):
WDR17, RP13-346H10.2, LARP1P1, MTND4P16, RP4-814D15.1, ZNF721, EGFEM1P, SLC9C1, DICER1, PALM2AKAP2, PIGPP2, VLDLR, FCF1P5, PIGPP3, CTB-50E14.5, ZNF708, MSTN, RP11-182N22.7, PTTG1P1, SLC25A6P3, RP5-1053E7.3, RP11-760D2.4, RP11-57B24.2, ZNF736P6Y, TMED11P,
RP11-32B5.2, RP11-10F11.2, RP11-162I7.2, SLC25A15P2, MAGOH2P, SPHAR, HIGD1AP14, RP11-58H15.3, RP11-1082L8.1, RP11-101E19.8, RP1-319M7.2, RPL21P109, RP11-293D9.2, NIFKP2, GPATCH11P1, CTB-88F18.2, RP11-791G16.4, CTD-2119L1.1, RPL23AP78, RNASE8, CCDC172, CHCHD3P3, IL2, ZNF735, ZNF736P5Y,
YBX1P3, RP11-47G4.1, ZNF728, RP11-341D18.6, PCDHGC5, RP11-361A23.2, RP3-472M2.2, ATP5PBP1, CTD-2285G11.1, ZNF725P, AC013429.4, RP5-837M10.1, RPL21P129, RP11-225N10.3, AC002519.6, ZFRP1, RPL21P47, KLHL2P1, RP11-274J15.2, FAM8A3P, RP11-813P10.2, ADH5P2, OR10AE1P, RP4-607J2.1, RP11-665C16.1,
RP11-88E18.1, ST13P15, RP11-953B20.2, ST13P16, RP11-203L2.3, CTB-1I21.2, FKBP4P6, PRELID3BP10, BEND3P2, RP1-102G20.4, CLIC1P1, RPL23AP50, RP11-136C24.1, UBE2CP1, CNOT7P2, ZNF679, PDE7B, MTCYBP14, RP11-58A17.2, METTL15P3, RPL21P75, RP11-569A2.2, RP11-81H14.3, RP11-317B3.2, MAPK6P2,
FAM220BP, RPL21P43, GLULP4, RP11-557F20.2, RP11-420A21.1, RPS4XP18, RP11-372K20.1, RP1-101G11.2, ST13P21, SMARCE1P2, RAP1AP, STPG2, CTD-2015H6.2, TPT1P14, CTC-250P20.1, CTD-3018O17.6, CTD-2122P11.1, CTD-2272G21.2, RP11-175B9.3, RP1-281H8.3, ADH5P3, RP4-792G4.3, POM121L14P, RPS26P3, ELK2BP,
HNRNPA1P7, PCDHA3, AL356289.1, RP11-959F10.5, RP11-629O4.1, RAP1BP3, RP11-214J9.1, NPM1P32, CTAGE15, HNRNPA1P66, RP11-117N2.2, PDLIM1P1, CDC42P2, ZNF479, TLK1P1, RP11-56H16.1, BTBD10P2, CTD-2571L23.9, MTND2P32, RALGAPA1, CYCSP38, RP11-454P7.1, RP3-509I19.1, IPO7P1, YWHAZP7,
BTBD10P1, GDI2P1, CYCSP23, ACSM6, BNIP3P25, AC027612.1, ZNF43, RP11-204C16.4, RP3-355L5.3, RP5-933K21.2, HNRNPA1P57, RAD23BP1, RP11-760D2.13, RPL21P106, POU4F2, ZNF678, GAPDHP76, TTC23L, VDAC2P1, ENPP7P12, XXBAC-B562F10.12, HERC2P10, SF3A3P1, ZNF91, RP11-62E14.2,
ZNF737, RPL23AP73, RGPD4, RP11-177C12.4, RPL21P110, KRASP1, ZNF676, RP11-11C20.1, ADAM7, SLC2A3P4, RPL23AP18, AC002069.6, RP11-112N19.1, RP11-325E14.2, THAP12P9, RP11-73M18.11, EPG5, PRDM5, RP11-365D23.4, PDSS2, EEF1A1P5, RP5-1021I20.4, RP11-423F24.3, ST13P13, RPL21P66,
CTD-2116N17.1, RP11-539G18.1, RPL21P103, AC010412.1, AC022405.1, RPL7P45, RP11-10G15.4, RPL7P25, GGTLC2, RPL29P33, ADH5P4, ST13P10, RPL21P136, NPM1P27, HCRTR1, CDC42P5, CTAGE14P, RP3-399J4.1, RP11-444J21.2, PDXDC2P, RPS27AP2, RBMXP1, RPL23AP31, RP11-536C10.1, HNRNPA1P24,
RP11-430C7.2, VPS26AP1, RP11-136C24.3, ADGRE4P, CCNT2, HNRNPCP10, RPL21P71, RP11-19G24.1, ICE1, CROCCP5, CHCHD3P1, RP11-73B8.1, NPM1P10, RPL21P134, RPS6P22, SPATA2P1, RP11-536C10.12, RP11-355K23B.1, RP11-340I6.6, CYP4F60P, RPL23AP52, RP11-432B6.3, KRT8P28, TOMM20P1, TFAMP1,
MTND1P32, RP11-566K19.8, HSPD1P8, ST13P20, KRT8P25, RPL23AP95, ACTG1P18, RPL29P22, USH2A, HS6ST1P1, BCLAF1P2, FTH1P20, EEF1A1P29, ST13P19, RPL35P9, RP11-760D2.7, AC006445.7, TRDMT1, RPL7P58, AC007318.5, RP11-9D8.1, CTD-2244C20.1, RPL7P16, RORB, RP3-347M6.2,
ZNF638, RPL21P126, RP11-848G14.2, AC073610.5, MARK1, RPL23AP38, RP11-262D11.2, EFCAB10, HNRNPA1P71, AC092835.2, ZNF141, TOMM20P4, RP11-129H15.4, QRSL1P3, AC013474.4, CHIC1, TNPO1P3, ZNF568, SLC10A1, RP11-30L15.4, NFYAP1, ZNF208, SINHCAFP1, SLC16A12, GRAMD4P7
